RNA stabilization
Macaca mulatta, Gene Ontology annotations

Prevention of degradation of RNA molecules.

Identifier: GO:0043489
Parent terms: is a regulation of RNA stability; is a negative regulation of RNA catabolic process
Child terms with annotated genes: tRNA stabilization (2); mRNA stabilization (49); telomerase RNA stabilization (4)
Aspect: biological process
Evidence codes: IBA biological aspect of ancestor; IEA electronic annotation

Genes annotated directly (1):
- ZCCHC17 (zinc finger CCHC-type containing 17): involved in, IBA

Genes annotated directly: involved in, IEA (5):
- IGF2BP2 (insulin like growth factor 2 mRNA binding protein 2)
- METTL3 (methyltransferase 3, N6-adenosine-methyltransferase complex catalytic subunit)
- METTL4 (methyltransferase 4, N6-adenosine)
- NAF1 (nuclear assembly factor 1 ribonucleoprotein)
- PHAX (phosphorylated adaptor for RNA export)

Further genes annotated to more specific terms (53):
TENT5B IGF2BP3 MYD88 MEIOC PABPC1 TENT5D ZFP36 EIF4ENIF1 A0A1D5RGM0 THRAP3 PRRC2A HNRNPD LOC100271729 ELAVL4 DAZL DHX36 E2F1 ADARB2 PAIP1 TRDMT1 DND1 HNRNPU METTL1 AXIN2 IKBKE
DHX9 MAPKAPK2 ELAVL1 DKC1 PARN RBM47 IGF2BP1 RBM24 ZC3H14 METTL14 TIRAP BOLL TRAF3IP2 FAM76B LARP1 ANGEL2 TENT5A FBLL1 LARP1B TRAF2 NOCT VIP CSDE1 SYNCRIP TRAF5
TENT5C QKI TARDBP
